MBD1 (methyl-CpG binding domain protein 1)
Homo sapiens, ChEA3 tissue library, innate immunity

Content: genes co-expressed with the factor in samples of this tissue

Co-expressed genes (299):
ERF, MTATP6P1, FBRS, KMT2B, BRPF1, RAD23A, CICP16, RP11-274B21.2, CNOT3, GSK3A, ATXN2L, KMT2D, FOXP4, AGAP6, ZNF646, ZNF384, AL589743.1, CRTC2, SETD1A, ZBTB7A, AGAP5, SRCAP, RP11-206L10.2, MBD6, DUXAP9,
GATAD2A, MT-CO2, SUPT6H, MAP2K7, TGFB1, TRIB1, CIC, PPAN-P2RY11, HIVEP3, KCTD13, MPZ, OR7E94P, SYVN1, DOT1L, AL365181.1, UBALD1, RP11-384K6.6, OLIG2, MTND2P28, ADGB, CPSF7, SF3B4, CRAMP1, PRR14, MED12,
KDM5C, NBEAL1, RTN4RL2, POM121, NPIPB5, MT-ND1, SLC12A6, ARAP3, BICRA, FGFRL1, BRD2, FIZ1, SETD1B, TBC1D10B, ACIN1, FAM157A, U2AF2, AC009065.1, BRD4, RP11-96J15.1, MT-ND2, ISL2, SPDYE16, PPRC1, POLR2J3,
CLDN15, SAMD4B, CLK2, JSRP1, SPDYE5, RP11-259G18.2, REXO1, PTPN23, BAG6, FBRSL1, MLLT6, EP400, PHF12, RP11-1007J8.1, PMS2P3, PTX4, NACC1, RP11-259G18.3, RNF44, CCNK, DTX2P1, LRP5L, CHERP, PRR12, LOXHD1,
FBXO46, BAHD1, ZBTB7B, SPDYE6, GTF2IP12, FBXL13, PRRC2A, RP11-291L22.9, WIZ, RPL28, RP11-299H22.3, MEF2D, LENG8, OTUD5, DAZAP1, MGRN1, FAM193A, DDX39B, SH3BP2, DHX34, RP11-792A8.1, ZMIZ2, INO80B, GTPBP2, E2F4,
SEC16A, AC021876.4, NFIC, RP11-274B21.4, SPEN, PRAME, CDKN2A, TJAP1, USP36, NPLOC4, HNRNPA1P68, CMTM1, MED15, DBF4B, ARHGEF2, TAF10, CFAP58, KLF3P1, JARID2, RP11-486B10.4, PVRIG2P, SZRD1, SF3A2, MT-ATP6, TRERF1,
GGA3, AGAP9, PHF8, ZSWIM8, AC141586.5, CAPN15, MTND6P4, ATP2A3, MT-ND4, RP3-521E19.3, SRRT, ABC13-47488600E17.1, UBE2Q1, CARD8, TAS2R5, SCAF4, RP11-1259L22.2, SYF2P2, CTD-2369P2.12, PTPN7, QRICH1, LY6G5B, AC006116.20, PPIP5K1, SNAPC4,
RAVER1, SUMO2P17, RP11-59H1.1, ZNF865, RPS17, RAB40C, SAMD10, DOCK5, UNK, GTF2IP13, PTP4A3, TBKBP1, ZBTB12BP, WBP11, SRPRA, HNRNPH1P1, MTCO1P28, SUGP1, MZF1, ARHGEF1, DCAF15, RFX1, CBARP, TIMP1, HDAC7,
PRSS53, TMEM214, MCTP2, FBXL19, MAU2, TNFSF14, POLR2C, GP6, CTDP1, ZYX, FCF1P7, MT-ND3, ZNF746, PMS2P10, SP2, TAF4, NTNG2, KCND1, FAM193B, GS1-184P14.2, FMNL3, RP11-802O23.4, HCFC1, CEBPE, CACTIN,
EWSR1, POM121C, CICP14, PLEKHM1P1, RPRD1B, TAF1C, FP325331.1, FOSL1P1, GTF2IP20, AC139712.2, ZNF513, SRRM2, IGSF10, OGG1, AC004980.7, MEN1, GIGYF1, SRRM5, AC004057.1, SUPT7L, AP3D1, DDA1, ATXN7L2, RAC2, CKS1BP3,
CRTC1, MT-CO3, ALG1L13P, SUMO2P14, ZNF335, DCAF8L2, RP11-395L14.13, ATG4B, CEBPZOS, RP1-315G1.1, C22orf42, LA16C-431H6.6, SIK3, FAM229A, TRIB3, WASH7P, PER2, CEP85, MT-CYB, EGR2, HMGXB3, PDLIM7, ZC3H3, GARS1, NTRK1,
TFE3, ADGRB1, EP300, RPL32P3, SF3A1, LRCH4, AHDC1, NPIPB11, RFLNB, UBE2I, MT-CO1, EIF2A, MARK2, TMC8, CREB3L2, ATG2A, RING1, RP11-267N12.2, RP11-392A14.9, RP11-33O4.2, HMGA1, NUP188, PDPR, ZXDC
